DEVELOPMENTAL DELAY, INTELLECTUAL DISABILITY, OBESITY, AND DYSMORPHIC FEATURES
Homo sapiens, Rat Genome Database disease ontology annotations

A disorder characterized by global developmental delay apparent from infancy, intellectual disability or learning difficulties, behavioral abnormalities, dysmorphic features, and obesity.

Identifier: DOID:9000949
Synonyms: CHUNG-JANSEN SYNDROME; DEVELOPMENTAL DELAY, INTELLECTUAL DISABILITY, OBESITY, AND DYSMORPHISM; DIDOD; PHIP-RELATED BEHAVIORAL PROBLEMS-INTELLECTUAL DISABILITY-OBESITY-DYSMORPHIC FEATURES SYNDROME; PHIP-RELATED CONDITION; PHIP-RELATED DISORDER
Parent terms: is a intellectual disability; is a Developmental Disabilities; is a obesity
Evidence codes: IAGP association of genotype and phenotype

Genes annotated directly (2):
- IRAK1BP1 (interleukin 1 receptor associated kinase 1 binding protein 1): IAGP from ClinVar PMID:28492532
- PHIP (PHIP subunit of CUL4-Ring ligase complex): IAGP from ClinVar; IAGP from OMIM; IAGP from ClinVar PMID:16199547; 4 more
